Organism: Mus musculus
Source: Alliance of Genome Resources disease annotations
Evidence codes: IEA electronic annotation

Associated genes (1):
- Bmp4 (bone morphogenetic protein 4): implicated via orthology, IEA based on BMP4 (Hsa)

Disease: syndromic microphthalmia 6
A syndromic microphthalmia characterized by clinical anophthalmia or microphthalmia, retinal dystrophy, and/or myopia, associated in some cases with cerebral anomalies that has material basis in heterozygous mutation in the BMP4 gene on chromosome 14q22.2.
Identifier: DOID:0111805
Synonyms: Anophthalmia, Clinical, With Micrognathia, Malformed Ears, Digital Anomalies, And Abnormal External Genitalia; Bakrania-Ragge syndrome; BMP4-RELATED SYNDROMIC MICROPHTHALMIA; MCOPS6; Microphthalmia And Pituitary Anomalies; microphthalmia with brain and digit anomalies
Parent terms: is a autosomal dominant disease; is a syndromic microphthalmia; is a Urogenital Abnormalities; is a Congenital Limb Deformities; is a Nervous System Malformations
